Organism: Homo sapiens
Source: ChEA3 tissue library, retina
Content: genes co-expressed with the factor in samples of this tissue

Co-expressed genes (300):
PCDH17, RP3-343K2.4, PLA2G3, MANEA, ZSWIM5P2, CDO1, WARS2, TMEM135, OR51E2, CFHR1, EMILIN3, ACP6, SLC35D3, COMMD10, KYAT3, TMEM88, REC8, GYG2, SYTL3, WDR86, CYTL1, KL, TRIQK, DDIT4L, EFHC2,
CABCOCO1, SLC5A6, RP11-3K24.1, CNIH1, NCOA4, PRADC1P1, SF3B6, SLC24A5, ARL4AP2, SARDH, COMMD6, LINC03040, CTD-2012J19.2, EIF3E, PYGM, RP11-328P23.3, EEF1DP1, BPIFB4, MYBPH, KGD4, RP11-927P21.9, RP11-639F1.2, ARMS2, DELE1, ACAD10,
EIF4A2P1, DESI2, AC012065.5, ATP5PB, CCNG1, MFF, DRAM2, OPLAH, ARHGEF3, IDH2, PLEKHG6, PEX2, TAS2R1, MTRNR2L4, WNT11, POLL, TMEM164, PPA2, SERPINF2, CBX3P8, ITGB4, ERLN, SOSTDC1, CBX3P7, AC016582.2,
RPL39, PPARGC1A, CCNC, COX6CP5, YAP1P2, CRYGN, TBC1D14, CDKN1C, ACY1, CDK18, ANAPC13, IFTAP, STOX1, ZNF280A, GRAMD2B, PLXND1, AGA, B4GALT3, SMIM19, PRSS41, APH1A, MTCO1P12, MMS19, IL17RE, ESD,
RAB4A, LIPE, PGR, TMEM117, GPR143, RMI1, LDHAL6EP, TM7SF2, MMADHC, PBX3, VIPAS39, BMP6, ARMC8P1, SMARCE1P5, GPR27, NOA1, GTF3C2, CARNS1, ABRAXAS1, QARS, IDI1, DCTN6, NIPSNAP3A, SPG21, DGLUCY,
GDI2, RP11-815J4.7, PMS2P9, SDHDP6, SLC18B1, COX7A2L, KLHDC10, ALDH3B1, AC083822.2, RAB38, SFRP5, NDUFB4, TSPAN6, SLC7A8, NXN, KATNA1, STK25P1, AGBL5, RPL36AP29, CLIC6, KIF26B, RPL29, HIGD2A, MYRF, RPL39P40,
CD79B, INPP5K, DMAC1, GCSHP5, TBPL1, TRIM47, RP11-673E1.3, EIF2A, LAMA2, VPS41, RPL15, RP11-326A19.5, DNAJC15, GNG5, RPS18, RLN2, GPX7, PLXNB1, AC093787.1, ADAM8, ECHDC3, NFE2L3P1, RTRAF, FADS2, RPL32P29,
CCDC74A, COMMD2, ACADS, AC007325.2, ARL9, PTRHD1, SLC45A2, ZDHHC4, FGF16, GTF3A, SNRPGP3, KRT19, CLEC18A, ITIH5, CTC-435M10.3, CUL7, OSTC, GCA, RPS26P45, TCEA1P3, RP11-572P18.1, SMIM30, FAM86B2, BAIAP2, LRRC43,
SFXN4, CERS1, RPL23AP42, TYR, PRMT7, TUBA8, IL17RD, TMEM151A, BIVM, MFRP, ABHD14B, RBIS, CCDC33, STX8P1, RRM2P3, SEPTIN7P3, AC079781.7, RIPK2, FBXO10, XXBAC-BPG181B23.6, UNC13D, COX7C, HSD17B2, MEIS3P2, ERMAP,
ACTMAP, DIPK1B, SLC19A1, DNAJC4, RP1-137F1.3, DUSP16, ARL15, CYP27A1, SPNS3, TMEM255A, TMED10P2, STK32B, PHETA2, GAL3ST2, RP13-1032I1.10, ARV1, CCDC8, MRPL44, CRISPLD1, RPL36A, SERPINB9, SUMO2P12, MTSS2, SESN3, RPRM,
TPRN, RPL31, TSPYL3, PRKX, SAMM50, ABL2, DUSP4, RAP2A, RPS20, LINC00265-3P, RP11-744K17.3, SLC6A20, COPS2, RPS28P7, GSTK1, DVL3, FOCAD, MAP2K5, EIF3M, FARS2, TMEM191B, KCND2, SGK1, GULP1, LETMD1,
SHISA5, RP11-889L3.4, PUDP, GNPDA1, MDK, ZNF511-PRAP1, ADA2, TMC6, TSPAN9, CA12, ATP5PBP5, INTS9, HLA-U, TMEM139, C14orf93, SLC2A1, PHTF2, BDH2, RPL9P8, TMEM60, CIAO2A, MYBPHL, ST3GAL4, SULT1A1, RP11-161H23.8

Transcription factor: ZNF92 (zinc finger protein 92)
